Organism: Caenorhabditis elegans
Source: WormCat

Genes (24):
- inx-11 (Innexin;Innexin-11)
- inx-10 (Innexin;Innexin-10)
- inx-9 (Innexin)
- inx-2 (Innexin-2)
- inx-7 (Innexin;Innexin-7)
- inx-21 (Innexin)
- inx-20 (Innexin)
- inx-1 (Innexin)
- inx-15 (Innexin)
- unc-7 (Innexin;Innexin unc-7)
- inx-19 (Innexin-19)
- inx-14 (Innexin-14)
- inx-8 (Innexin-8)
- inx-13 (Innexin)
- inx-18 (Innexin)
- inx-5 (Innexin-5)
- inx-16 (Innexin-16)
- inx-12 (Innexin-12)
- inx-22 (Innexin)
- eat-5 (Innexin eat-5)
- inx-17 (Innexin-17)
- inx-6 (Innexin-6)
- inx-3 (Innexin-3)
- unc-9 (Innexin;Innexin unc-9)

Category: Cytoskeleton: innexin
